PEX26 (Homo sapiens): relations recorded in curated interaction databases

PEX26 interacts with ABHD17C (IntAct) [PMID 32814053]; AP2B1 (IntAct) [PMID 32814053]; ARL16 (IntAct) [PMID 32814053]; ASCL4 (IntAct) [PMID 32814053]; BAIAP2 (IntAct) [PMID 32814053]; BBLN (IntAct) [PMID 32814053]; BIRC5 (IntAct) [PMID 32814053]; BMF (IntAct) [PMID 32814053]; COPS3 (IntAct) [PMID 32814053]; DAXX (IntAct) [PMID 32814053]; E2F8 (IntAct) [PMID 32814053]; ELAVL1 (BioGRID) [PMID 19322201]; FAM78A (IntAct) [PMID 32814053]; FOXR1 (IntAct) [PMID 32814053]; HDAC10 (IntAct) [PMID 32814053]; HNF4A (BIND) [PMID 14988562]; IQSEC1 (IntAct) [PMID 32814053]; KCTD15 (IntAct) [PMID 32814053]; KLC3 (IntAct) [PMID 32814053]; KRTAP19-1 (IntAct) [PMID 32814053]; KRTAP8-1 (IntAct) [PMID 32814053]; LHX5 (IntAct) [PMID 32814053]; MEOX1 (IntAct) [PMID 32814053]; MKRN3 (IntAct) [PMID 32814053]; MRTFA (IntAct) [PMID 32814053].
PEX26 interacts with MSRB2 (IntAct) [PMID 32814053]; NEBL (IntAct) [PMID 32814053]; PEX1 (IntAct/BioGRID) [PMID 12717447, 16257970]; PEX14 (BioGRID) [PMID 30366024, 30375424]; PEX19 (IntAct/BioGRID) [PMID 20531392, 30366024, 32296183]; PEX3 (IntAct) [PMID 16280322]; PEX5 (BioGRID) [PMID 30375424]; PEX6 (IntAct/BioGRID) [PMID 12717447, 16257970, 30366024]; PFDN5 (IntAct) [PMID 32814053]; RNF112 (IntAct) [PMID 32814053]; RNF4 (BioGRID) [PMID 29180619]; SASS6 (IntAct) [PMID 32814053]; SKIC8 (IntAct) [PMID 32814053]; SUFU (IntAct/BioGRID) [PMID 16189514]; TP53 (IntAct) [PMID 32814053]; YTHDC1 (BioGRID) [PMID 34048709]; ZMAT2 (IntAct) [PMID 32814053]; ZNG1C (IntAct) [PMID 32814053].
PEX26 is in a complex with PEX1 (CORUM) [PMID 12717447]; PEX6 (CORUM) [PMID 12717447].